# GO0008217 regulation of blood pressure

Organism: Homo sapiens
Source: miEAA, miRWalk GO mature

microRNAs (85):
- hsa-miR-128-3p
- hsa-miR-296-3p
- hsa-miR-615-3p
- hsa-miR-1-3p
- hsa-miR-26b-5p
- hsa-miR-130b-3p
- hsa-miR-99a-5p
- hsa-miR-708-5p
- hsa-miR-23b-3p
- hsa-miR-342-3p
- hsa-miR-27b-3p
- hsa-miR-302a-3p
- hsa-miR-24-3p
- hsa-miR-550a-5p
- hsa-miR-148b-3p
- hsa-miR-92a-3p
- hsa-miR-186-5p
- hsa-miR-137-3p
- hsa-miR-100-5p
- hsa-miR-215-5p
- hsa-miR-28-3p
- hsa-miR-196b-5p
- hsa-miR-769-3p
- hsa-miR-375-3p
- hsa-miR-138-5p
- hsa-miR-181a-5p
- hsa-let-7g-5p
- hsa-miR-3934-5p
- hsa-miR-197-3p
- hsa-miR-222-3p
- hsa-miR-1908-5p
- hsa-miR-206
- hsa-miR-106b-5p
- hsa-miR-29c-3p
- hsa-miR-132-3p
- hsa-miR-423-5p
- hsa-miR-484
- hsa-miR-16-5p
- hsa-miR-377-3p
- hsa-miR-766-3p
- hsa-miR-101-3p
- hsa-miR-99b-3p
- hsa-miR-21-5p
- hsa-let-7a-5p
- hsa-miR-125a-5p
- hsa-miR-130a-3p
- hsa-miR-320c
- hsa-miR-149-5p
- hsa-miR-93-3p
- hsa-miR-18a-3p
- hsa-miR-9-5p
- hsa-miR-143-3p
- hsa-miR-124-3p
- hsa-miR-146b-5p
- hsa-miR-17-5p
- hsa-miR-18a-5p
- hsa-miR-455-3p
- hsa-let-7b-5p
- hsa-miR-142-3p
- hsa-miR-30d-5p
- hsa-miR-361-5p
- hsa-miR-122-5p
- hsa-miR-192-5p
- hsa-miR-30a-5p
- hsa-miR-744-5p
- hsa-miR-1301-3p
- hsa-miR-760
- hsa-miR-193b-3p
- hsa-miR-98-5p
- hsa-miR-488-3p
- hsa-let-7c-5p
- hsa-miR-155-5p
- hsa-miR-196a-5p
- hsa-miR-320a-3p
- hsa-miR-652-3p
- hsa-miR-17-3p
- hsa-miR-378a-3p
- hsa-miR-335-5p
- hsa-miR-92b-3p
- hsa-miR-26a-5p
- hsa-miR-20b-5p
- hsa-let-7e-5p
- hsa-miR-340-5p
- hsa-miR-378a-5p
- hsa-miR-10a-5p
